Organism: Homo sapiens
Source: Harmonizome dataset GeneRIF Biological Term Annotations
Set type: biological term
Association: gene-biological term associations from literature-supported statements describing functions of genes
Measurement: association by literature curation

Genes (4):
- FKBP15 (FKBP prolyl isomerase family member 15)
- TFAP2A (transcription factor AP-2 alpha)
- WASHC5 (WASH complex subunit 5)
- WASHC4 (WASH complex subunit 4)

Gene set: kiaa0196
KIAA0196. This gene encodes a 134 kDa protein named strumpellin that is predicted to have multiple transmembrane domains and a spectrin-repeat-containing domain. This ubiquitously expressed gene has its highest expression in skeletal muscle. The protein is named for Strumpell disease; a form of hereditary spastic paraplegia (HSP). Spastic paraplegias are a diverse group of disorders in which the autosomal dominant forms are characterized by progressive, lower extremity spasticity caused by axonal degeneration in the terminal portions of the longest descending and ascending corticospinal tracts. More than 30 loci (SPG1-33) have been implicated in hereditary spastic paraplegia diseases. [provided by RefSeq, Aug 2009] (NCBI Entrez Gene Database, 9897)
